Compounds and their targets, Probes & Drugs
Organism: Homo sapiens

PD235308: KRAS (covalent)
PD235310: KRAS (covalent)
PD235312: KRAS (covalent)
PD235323: KRAS (covalent)
PD138246: KRAS (covalent; biochemical pActivity 4.3)
PD138210: KRAS (covalent; biochemical pActivity 4.44)
PD168418: KRAS (covalent; biochemical pActivity 4.58; cellular pActivity 4.58)
PD235071: KRAS (covalent; biochemical pActivity 4.74)
PD234790: KRAS (covalent; biochemical pActivity 4.81)
PD138216: KRAS (covalent; biochemical pActivity 4.82)
PD235317: KRAS (covalent; biochemical pActivity 4.87)
PD168333: KRAS (covalent; biochemical pActivity 5.09; cellular pActivity 5.59)
PD138244: KRAS (covalent; biochemical pActivity 5.1)
PD168378: KRAS (covalent; biochemical pActivity 5.12)
PD168334: KRAS (covalent; biochemical pActivity 5.15; cellular pActivity 5.09)
PD168293: KRAS (covalent; biochemical pActivity 5.16)
PD138208: KRAS (covalent; biochemical pActivity 5.3)
PD138253: KRAS (covalent; biochemical pActivity 5.3)
PD168302: KRAS (covalent; biochemical pActivity 5.32; cellular pActivity 5.32)
PD168296: KRAS (covalent; biochemical pActivity 5.33; cellular pActivity 5.33)
PD168298: KRAS (covalent; biochemical pActivity 5.34; cellular pActivity 5.34)
PD168384: KRAS (covalent; biochemical pActivity 5.36)
PD235311: KRAS (covalent; biochemical pActivity 5.41; cellular pActivity 5.41)
PD168331: KRAS (covalent; biochemical pActivity 5.45; cellular pActivity 5.48)
PD135548: KRAS (covalent; biochemical pActivity 5.46)
PD168308: KRAS (covalent; biochemical pActivity 5.48)
PD235076: KRAS (covalent; biochemical pActivity 5.49)
PD235068: KRAS (covalent; biochemical pActivity 5.52)
PD138206: KRAS (covalent; biochemical pActivity 5.57)
PD168332: KRAS (covalent; biochemical pActivity 5.59; cellular pActivity 5.45)
PD168423: KRAS (covalent; biochemical pActivity 5.62)
PD168401: KRAS (covalent; biochemical pActivity 5.63)
PD138242: KRAS (covalent; biochemical pActivity 5.66)
PD235083: KRAS (covalent; biochemical pActivity 5.68)
PD168421: KRAS (covalent; biochemical pActivity 5.73)
PD168335: KRAS (covalent; biochemical pActivity 5.74)
PD168427: KRAS (covalent; biochemical pActivity 5.74)
PD234789: KRAS (covalent; biochemical pActivity 5.76)
PD135212: KRAS (covalent; biochemical pActivity 5.77)
PD138204: KRAS (covalent; biochemical pActivity 5.8)
